# kidney morphogenesis (GO:0060993)

Organism: Danio rerio
Source: FishEnrichr library GO Biological Process 2018
Set type: genes annotated to a Gene Ontology biological process

Genes (10):
- aifm3 (AIF family member 3)
- cfap298 (cilia and flagella associated protein 298)
- crkl (CRK like proto-oncogene, adaptor protein)
- invs (inversin)
- nphp4 (nephronophthisis 4)
- pax2a (paired box 2a)
- pkd2 (polycystic kidney disease 2)
- ret (ret proto-oncogene receptor tyrosine kinase)
- septin15 (septin 15)
- snap29 (synaptosome associated protein 29)
